Organism: Homo sapiens
Source: Gene Ontology annotations
Aspect: biological process
Evidence codes: IEA electronic annotation; IMP mutant phenotype; NAS non-traceable author statement; TAS traceable author statement

Genes annotated directly (5):
- GPHN (gephyrin): involved in, IMP (has input sodium molybdate (anhydrous); causally upstream of nitrate reductase activity) PMID:9990024
- TESMIN (testis expressed metallothionein like protein): involved in, NAS PMID:10191092
- NDRG1 (N-myc downstream regulated 1): involved in, TAS PMID:9605764
- MT1X (metallothionein 1X): involved in, TAS PMID:9074634
- MTF1: involved in, TAS PMID:8065932; IEA

Genes annotated directly: involved in, IEA (10):
- CASP3 (caspase 3)
- CUTA (cutA divalent cation tolerance homolog)
- FECH (ferrochelatase)
- ALAD (aminolevulinate dehydratase)
- SETD2 (SET domain containing 2, histone lysine methyltransferase)
- HMGCS2 (3-hydroxy-3-methylglutaryl-CoA synthase 2)
- CASR (calcium sensing receptor)
- B2M (beta-2-microglobulin)
- TNNC1 (troponin C1, slow skeletal and cardiac type)
- PKLR (pyruvate kinase L/R)

Further genes annotated to more specific terms (297):
CPNE3, MICU2, ADAM9, TRPC3, ANXA11, PEF1, MAP1LC3A, ATP7B, CACYBP, SLC13A5, LCE1D, FXN, CALML3, TFAP2A, BACE1, SERPINF1, MT2A, CASP9, GPI, EIF2AK3, CYP11B1, DLG4, SCN5A, KCNMB2, BGLAP,
MEF2A, CACNA1H, MTTP, CLIC4, ASS1, ATG5, PAM, KCNMB1, HVCN1, SLC11A1, SLC30A1, TLR9, CALM2, CDK1, PRKAA1, KCNIP3, CPNE4, STK39, KCNC2, BECN1, NPTX1, EIF2S1, D2HGDH, TF, PLSCR1,
LTA4H, KCNMA1, PRND, MEF2C, GLRA1, FGG, PPIF, MT1F, PPP2CA, CARF, CASP8, GCLC, HPCA, KCNC1, ITPKA, PDCD6, DPEP1, TSPO, PGAM2, ALOX15, KCNA1, TXNIP, CPOX, ITPKB, FGA,
PPP1CA, NPC1, CCND1, SUMO1, Homo sapiens (human) HSALNT0398424, HAAO, CYBB, ADD1, MT1M, MICU1, RASGRP2, P2RX5, CAV1, CALR, ACER1, SLC34A1, CACNG2, MT1A, AQP3, CAMK2D, SOD2, HFE, ITPR3, GUCA1A, ADGRV1,
IL1A, UROS, CNGA3, HSD17B1, S100A8, SLC30A5, CPNE5, SLC30A3, SLC25A39, MT-CO1, BCL2, CPNE8, MT1B, HCN1, G6PD, ANXA7, TFRC, SLC39A8, SLC30A10, GRIA1, MT3, TIGAR, ABCB6, HNRNPD, SLC41A1,
CALM3, PENK, SEC31A, BSG, CRHBP, GSTK1, PPP3CA, ALAS1, FBP1, GLRA2, ENTPD6, SLC25A24, ABAT, AQP2, CPNE1, GUCA1B, TNNT2, CPNE6, NEK7, SOD1, GOT1, CYP11B2, KCNH1, GDI1, MUC2,
KIT, OTC, KMT2A, TRPC1, PLN, MAPT, PCNA, PDX1, TRPM2, P2RX4, SLC30A8, KCNMB3, RASA4, LRRK2, KCNK3, CPA1, UCP2, CPNE2, PTH, PARP1, FGB, TRPV6, SLC25A13, LCAT, DLG2,
ATP13A2, SLC30A4, DAXX, DDX19A, MCOLN1, RYR3, RASA4B, RYR2, CAPN3, CDH1, CHP2, LCN2, SLC6A3, LOXL2, ENDOG, BNIP3, SLC13A2, NRXN1, CPS1, GNRH1, TTN, CLDN1, CALM1, DRD2, SLC11A2,
VCAM1, SMPD1, HAMP, LONP1, AHCYL1, PPP2CB, CASQ2, SYT1, ALOX5AP, MT1DP, WNT5A, ASPH, CDKN1B, PKD2, NLGN1, Homo sapiens (human) HSALNT0398423, SLC12A2, AQP1, ATF4, ADCY1, STIM1, PPP5C, TFF1, TUBA1A, DUSP1,
LGMN, EDN1, GUCA1C, ATF1, PLCG2, NEUROD2, CAT, KCNMB4, AMELX, TERT, EEF2K, ATP7A, APP, MT1H, MT1E, ZNF658, CPNE9, TFR2, CPNE7, THBS1, RASAL1, HSP90B1, ZACN, ITPKC, IMPA2,
PARK7, ATP5F1D, ECT2, CCNB1, ACO1, BRAF, KCNJ10, VPS54, MT1L, DNMT3A, MDM2, PRKN, SLC26A5, FGF23, ANK3, ABCC6, SLFN14, KCNB1, SLC30A2, ADCY8, CYP1A1, MT1G, HSF1, JUND, SNCA,
PRNP, AKR1C3, AANAT, INHBB, ABCC8, HOMER1, BMP6, GIPR, HIF1A, TAT, PRKAA2, IQGAP1, MT4, ADCY7, SLC25A12, RYR1, NEDD4, MT1HL1, CRIP1, KCNIP2, MICU3, ADAMTS13

GO term: response to metal ion
Any process that results in a change in state or activity of a cell or an organism (in terms of movement, secretion, enzyme production, gene expression, etc.) as a result of a metal ion stimulus.
Identifier: GO:0010038
Synonyms: response to metal
Parent terms: is a response to chemical
Child terms with annotated genes: response to iron ion (33); response to manganese ion (16); response to zinc ion (50); response to aluminum ion (3); response to nickel cation (1); response to lithium ion (8); response to lead ion (19); response to cobalt ion (10); response to magnesium ion (19); response to potassium ion (18); response to cadmium ion (40); response to copper ion (39); response to mercury ion (10); response to calcium ion (124); response to platinum ion (4); cellular response to metal ion (159); stress response to metal ion (23)
